# integrin alpha2-beta1 complex

Organism: Rattus norvegicus
Source: Gene Ontology annotations
Aspect: cellular component
Evidence codes: IBA biological aspect of ancestor; IDA direct assay; IEA electronic annotation; ISO sequence orthology

An integrin complex that comprises one alpha2 subunit and one beta1 subunit.

Genes annotated directly (3):
- Itga2 (integrin subunit alpha 2): part of, IBA; IEA; ISO
- Itgb1 (integrin subunit beta 1): part of, ISO
- Lyn (LYN proto-oncogene, Src family tyrosine kinase): part of, IDA PMID:18234883

Identifier: GO:0034666
Synonyms: VLA-2 complex
Parent terms: is a integrin complex
